Organism: Homo sapiens
Source: Harmonizome dataset GO Biological Process Annotations 2015
Set type: biological process

Genes (25):
GABBR2, GABRR3, GABRG2, GABRR2, BDNF, GABRA3, GABRA4, GABRA5, CACNB4, GABRA2, GABBR1, PLCL1, GABRA1, GABRA6, ATF4, GABRR1, PLCL2, GABRE, GNAI2, CACNA1A, GABRB2, GABRG3, HTR4, SLC12A2, GABRG1

Gene set: gamma-aminobutyric acid signaling pathway
The series of molecular signals generated by the binding of gamma-aminobutyric acid (GABA, 4-aminobutyrate), an amino acid which acts as a neurotransmitter in some organisms, to a cell surface receptor. (Gene Ontology, GO_0007214)
Link: http://amigo.geneontology.org/amigo/term/GO:0007214
